GO0045216 cell cell junction organization
Mus musculus, miEAA, miRWalk GO mature

microRNAs (23):
- mmu-miR-155-5p
- mmu-miR-1a-3p
- mmu-miR-301b-3p
- mmu-miR-136-5p
- mmu-miR-541-5p
- mmu-miR-206-3p
- mmu-miR-340-5p
- mmu-miR-124-3p
- mmu-miR-23b-3p
- mmu-let-7b-5p
- mmu-miR-362-5p
- mmu-miR-17-5p
- mmu-miR-27b-3p
- mmu-miR-15a-5p
- mmu-miR-140-5p
- mmu-miR-425-5p
- mmu-miR-7b-5p
- mmu-miR-24-3p
- mmu-miR-149-5p
- mmu-miR-19b-3p
- mmu-miR-29b-3p
- mmu-miR-324-3p
- mmu-miR-181a-5p
